MYPN
Homo sapiens, miEAA, miRTarBase mature

microRNAs (144):
- hsa-miR-106a-5p
- hsa-miR-106b-5p
- hsa-miR-122-3p
- hsa-miR-122b-5p
- hsa-miR-1234-3p
- hsa-miR-1238-3p
- hsa-miR-124-3p
- hsa-miR-1261
- hsa-miR-1270
- hsa-miR-1273h-5p
- hsa-miR-128-3p
- hsa-miR-1281
- hsa-miR-1285-3p
- hsa-miR-133a-3p
- hsa-miR-133b
- hsa-miR-143-3p
- hsa-miR-149-3p
- hsa-miR-149-5p
- hsa-miR-17-5p
- hsa-miR-1827
- hsa-miR-1910-3p
- hsa-miR-1915-3p
- hsa-miR-193b-5p
- hsa-miR-20a-5p
- hsa-miR-20b-5p
- hsa-miR-2114-3p
- hsa-miR-221-5p
- hsa-miR-24-3p
- hsa-miR-2467-3p
- hsa-miR-302a-3p
- hsa-miR-302b-3p
- hsa-miR-302c-3p
- hsa-miR-302d-3p
- hsa-miR-302e
- hsa-miR-302f
- hsa-miR-30b-3p
- hsa-miR-3156-5p
- hsa-miR-3163
- hsa-miR-3170
- hsa-miR-3183
- hsa-miR-3187-5p
- hsa-miR-3192-5p
- hsa-miR-335-5p
- hsa-miR-340-3p
- hsa-miR-340-5p
- hsa-miR-3609
- hsa-miR-3612
- hsa-miR-3681-5p
- hsa-miR-3689a-3p
- hsa-miR-3689b-3p
- hsa-miR-3689c
- hsa-miR-372-3p
- hsa-miR-373-3p
- hsa-miR-377-5p
- hsa-miR-3928-3p
- hsa-miR-3977
- hsa-miR-425-5p
- hsa-miR-4252
- hsa-miR-4257
- hsa-miR-4279
- hsa-miR-4284
- hsa-miR-4460
- hsa-miR-4468
- hsa-miR-4504
- hsa-miR-455-3p
- hsa-miR-4639-3p
- hsa-miR-4683
- hsa-miR-4684-5p
- hsa-miR-4723-3p
- hsa-miR-4726-3p
- hsa-miR-4727-3p
- hsa-miR-4728-5p
- hsa-miR-4731-5p
- hsa-miR-4756-3p
- hsa-miR-4763-5p
- hsa-miR-4770
- hsa-miR-4793-3p
- hsa-miR-4796-3p
- hsa-miR-4802-3p
- hsa-miR-490-5p
- hsa-miR-5009-3p
- hsa-miR-508-5p
- hsa-miR-5089-5p
- hsa-miR-512-3p
- hsa-miR-5186
- hsa-miR-5189-5p
- hsa-miR-519d-3p
- hsa-miR-520a-3p
- hsa-miR-520b-3p
- hsa-miR-520c-3p
- hsa-miR-520d-3p
- hsa-miR-520e-3p
- hsa-miR-526b-3p
- hsa-miR-548ah-5p
- hsa-miR-548e-5p
- hsa-miR-5589-5p
- hsa-miR-6086
- hsa-miR-6088
- hsa-miR-612
- hsa-miR-619-5p
- hsa-miR-620
- hsa-miR-6499-3p
- hsa-miR-650
- hsa-miR-6506-5p
- hsa-miR-6511a-5p
- hsa-miR-6511b-5p
- hsa-miR-6512-3p
- hsa-miR-6516-5p
- hsa-miR-661
- hsa-miR-670-3p
- hsa-miR-6720-5p
- hsa-miR-6747-3p
- hsa-miR-6764-5p
- hsa-miR-6769b-3p
- hsa-miR-6771-3p
- hsa-miR-6779-5p
- hsa-miR-6780a-3p
- hsa-miR-6780a-5p
- hsa-miR-6785-5p
- hsa-miR-6788-3p
- hsa-miR-6791-3p
- hsa-miR-6799-5p
- hsa-miR-6807-5p
- hsa-miR-6811-5p
- hsa-miR-6823-3p
- hsa-miR-6827-3p
- hsa-miR-6829-3p
- hsa-miR-6840-3p
- hsa-miR-6845-3p
- hsa-miR-6849-3p
- hsa-miR-6849-5p
- hsa-miR-6855-5p
- hsa-miR-6860
- hsa-miR-6881-3p
- hsa-miR-6883-5p
- hsa-miR-6890-5p
- hsa-miR-7106-5p
- hsa-miR-7107-5p
- hsa-miR-7111-3p
- hsa-miR-7703
- hsa-miR-8068
- hsa-miR-8073
- hsa-miR-93-5p
- hsa-miR-939-3p
